Human immunodeficiency virus GAG protein (HIV gag)
Therapeutic Target Database, clinical trial target

Gene: HIV gag
Synonyms: Pr55Gag; Gag polyprotein
Function: Gag polyprotein: Mediates, with Gag-Pol polyprotein, the essential events in virion assembly, including binding the plasma membrane, making the protein-protein interactions necessary to create spherical particles, recruiting the viral Env proteins, and packaging the genomic RNA via direct interactions with the RNA packaging sequence (Psi).

Drugs by highest clinical status
Phase 2: Bevirimat (inhibitor); LIPO-5
Phase 1/2: Ad35-GRIN
Phase 1: RVSVIN HIV-1 gag vaccine; TBC-M4; Ad35-GRIN/ENV
Discontinued in Phase 2: GSK-732461
Discontinued in Phase 1: PA-1050040 (inhibitor); Gem 92 (modulator); MPC-9055 (inhibitor)
Terminated: MPI-461359 (inhibitor)
